# positive regulation of skeletal muscle fiber development (GO:0048743)

Organism: Rattus norvegicus
Source: miEAA, GO Annotations indirect mature

microRNAs (4):
- rno-miR-34a-5p
- rno-miR-1-3p
- rno-miR-16-5p
- rno-miR-15b-5p
